Organism: Caenorhabditis elegans
Source: Gene Ontology annotations
Aspect: molecular function
Evidence codes: IEA electronic annotation

Genes annotated directly (1):
- Y116A8C.25: enables, IEA

GO term: protein-ribulosamine 3-kinase activity
Catalysis of the reaction: ATP + a [protein]-N6-D-ribulosyl-L-lysine = ADP + a [protein]-N6-(3-O-phospho-D-ribulosyl)-L-lysine.
Identifier: GO:0102193
Parent terms: is a phosphotransferase activity, alcohol group as acceptor; is a catalytic activity, acting on a protein
